# peptidase inhibitor activity

Organism: Danio rerio
Source: Gene Ontology annotations
Aspect: molecular function
Evidence codes: IEA electronic annotation; IMP mutant phenotype

Binds to and stops, prevents or reduces the activity of a peptidase, any enzyme that catalyzes the hydrolysis peptide bonds.

Genes annotated directly (1):
- spint1a (serine peptidase inhibitor, Kunitz type 1 a): enables, IMP (directly negatively regulates peptidase activity) PMID:29301867

Genes annotated directly: enables, IEA (10):
- umodl1 (uromodulin-like 1)
- ntd5 (ntl-dependent gene 5)
- tfpia (tissue factor pathway inhibitor a)
- wfdc1 (WAP four-disulfide core domain 1)
- muc5.1 (mucin 5.1, oligomeric mucus/gel-forming)
- anos1b (anosmin 1b)
- wfdc2 (WAP four-disulfide core domain 2)
- muc5d (mucin 5d)
- anos1a (anosmin 1a)
- wfikkn1 (WAP, follistatin/kazal, immunoglobulin, kunitz and netrin domain containing 1)

Further genes annotated to more specific terms (120):
- col6a3 (collagen, type VI, alpha 3)
- col28a2a (collagen, type XXVIII, alpha 2a)
- a2m2d (alpha-2-macroglobulin 2, member d)
- fstl4 (follistatin like 4)
- serping1 (serpin peptidase inhibitor, clade G (C1 inhibitor), member 1)
- c4 (complement component 4)
- c3b.2 (complement C3b, tandem duplicate 2)
- slco3a1b (solute carrier organic anion transporter family member 3A1b)
- tmeff1a (transmembrane protein with EGF-like and two follistatin-like domains 1a)
- serpina10b (serpin peptidase inhibitor, clade A (alpha-1 antiproteinase, antitrypsin), member 10b)
- c3a.3 (complement C3a, tandem duplicate 3)
- a2m3b (alpha-2-macroglobulin 3, member b)
- serpinh2 (serine (or cysteine) peptidase inhibitor, clade H, member 2)
- a2m3h (alpha-2-macroglobulin 3, member h)
- zgc:194981 (zgc:194981)
- agrn (agrin)
- spink2.8 (serine peptidase inhibitor, Kazal type 2, tandem duplicate 8)
- slco1f1 (solute carrier organic anion transporter family, member 1F1)
- cst14b.2 (cystatin 14b, tandem duplicate 2)
- spink2.7 (serine peptidase inhibitor, Kazal type 2, tandem duplicate 7)
- cst14b.1 (cystatin 14b, tandem duplicate 1)
- zgc:174259 (zgc:174259)
- ahsga (alpha 2-HS glycoprotein a)
- serpinb1l2 (serpin peptidase inhibitor, clade B (ovalbumin), member 1, like 2)
- a2m2a (alpha-2-macroglobulin 2, member a)
- serpinb1l4 (serpin peptidase inhibitor, clade B (ovalbumin), member 1, like 4)
- si:ch211-186e20.7 (si:ch211-186e20.7)
- serpind1 (serpin peptidase inhibitor, clade D (heparin cofactor), member 1)
- itih5 (inter-alpha-trypsin inhibitor heavy chain 5)
- c4b (complement C4B (Chido/Rodgers blood group))
- si:ch211-195b11.3 (si:ch211-195b11.3)
- timp2b (TIMP metallopeptidase inhibitor 2b)
- c5 (complement C5)
- tfpil (tissue factor pathway inhibitor-like)
- cpamd8 (C3 and PZP like alpha-2-macroglobulin domain containing 8)
- c3a.6 (complement C3a, tandem duplicate 6)
- slco1d1 (solute carrier organic anion transporter family, member 1D1)
- spink2.2 (serine peptidase inhibitor, Kazal type 2, tandem duplicate 2)
- spink2.10 (serine peptidase inhibitor, Kazal type 2, tandem duplicate 10)
- si:ch211-212c13.8 (si:ch211-212c13.8)
- cd109 (CD109 molecule)
- kazald3 (Kazal-type serine peptidase inhibitor domain 3)
- spink2.9 (serine peptidase inhibitor, Kazal type 2, tandem duplicate 9)
- podxl2 (podocalyxin-like 2)
- fstl1a (follistatin like 1a)
- serpinh1b (serpin peptidase inhibitor, clade H (heat shock protein 47), member 1b)
- slco2b1 (solute carrier organic anion transporter family, member 2B1)
- serpinb1l1 (serpin peptidase inhibitor, clade B (ovalbumin), member 1, like 1)
- si:dkeyp-73b11.8 (si:dkeyp-73b11.8)
- smoc2 (SPARC related modular calcium binding 2)
- itih3a.1 (inter-alpha-trypsin inhibitor heavy chain 3a, tandem duplicate 1)
- fstl1b (follistatin like 1b)
- aplp2 (amyloid beta precursor like protein 2)
- pcsk1nl (proprotein convertase subtilisin/kexin type 1 inhibitor, like)
- slco1e1 (solute carrier organic anion transporter family, member 1E1)
- tmeff2a (transmembrane protein with EGF-like and two follistatin-like domains 2a)
- spock2 (SPARC (osteonectin), cwcv and kazal like domains proteoglycan 2)
- psmf1 (proteasome inhibitor subunit 1)
- a2m2f (alpha-2-macroglobulin 2, member f)
- slco1f2 (solute carrier organic anion transporter family, member 1F2)
- htra3b (HtrA serine peptidase 3b)
- spink2.11 (serine peptidase inhibitor, Kazal type 2, tandem duplicate 11)
- si:ch211-262h13.5 (si:ch211-262h13.5)
- spink2.3 (serine peptidase inhibitor, Kazal type 2, tandem duplicate 3)
- smoc1 (SPARC related modular calcium binding 1)
- paplna (papilin a, proteoglycan-like sulfated glycoprotein)
- serpinb1 (serpin peptidase inhibitor, clade B (ovalbumin), member 1)
- serpina1l (serine (or cysteine) proteinase inhibitor, clade A (alpha-1 antiproteinase, antitrypsin), member 1, like)
- slco3a1a (solute carrier organic anion transporter family member 3A1a)
- c3b.1 (complement C3b, tandem duplicate 1)
- reck (reversion-inducing-cysteine-rich protein with kazal motifs)
- serpina7 (serpin peptidase inhibitor, clade A (alpha-1 antiproteinase, antitrypsin), member 7)
- slco1f4 (solute carrier organic anion transporter family, member 1F4)
- cst3 (cystatin C (amyloid angiopathy and cerebral hemorrhage))
- col7a1 (collagen, type VII, alpha 1)
- ahsgb (alpha 2-HS glycoprotein b)
- spock1 (SPARC (osteonectin), cwcv and kazal like domains proteoglycan 1)
- si:dkey-117n7.5 (si:dkey-117n7.5)
- col28a2b (collagen, type XXVIII, alpha 2b)
- itih6 (inter-alpha-trypsin inhibitor heavy chain family member 6)
- kazald2 (Kazal-type serine peptidase inhibitor domain 2)
- timp4.1 (TIMP metallopeptidase inhibitor 4, tandem duplicate 1)
- serpine2 (serpin peptidase inhibitor, clade E (nexin, plasminogen activator inhibitor type 1), member 2)
- timp4.2 (TIMP metallopeptidase inhibitor 4, tandem duplicate 2)
- lrp11 (low density lipoprotein receptor-related protein 11)
- itih3a.2 (inter-alpha-trypsin inhibitor heavy chain 3a, tandem duplicate 2)
- a2m2c (alpha-2-macroglobulin 2, member c)
- cst14a.1 (cystatin 14a, tandem duplicate 1)
- sparcl2 (SPARC-like 2)
- c3a.5 (complement C3a, tandem duplicate 5)
- htra4 (HtrA serine peptidase 4)
- slco5a1a (solute carrier organic anion transporter family member 5A1a)
- serpine3 (serpin peptidase inhibitor, clade E (nexin, plasminogen activator inhibitor type 1), member 3)
- zgc:174260 (zgc:174260)
- cst7 (cystatin f)
- a2m2h (alpha-2-macroglobulin 2, member h)
- slco1f3 (solute carrier organic anion transporter family, member 1F3)
- serpine1 (serpin peptidase inhibitor, clade E (nexin, plasminogen activator inhibitor type 1), member 1)
- spink4 (serine peptidase inhibitor, Kazal type 4)
- crim1 (cysteine rich transmembrane BMP regulator 1 (chordin-like))
- fetub (fetuin B)
- kng1 (kininogen 1)
- a2m3f (alpha-2-macroglobulin 3, member f)
- spink2.5 (serine peptidase inhibitor, Kazal type 2, tandem duplicate 5)
- zgc:163030 (zgc:163030)
- timp4.3 (TIMP metallopeptidase inhibitor 4, tandem duplicate 3)
- tmeff2b (transmembrane protein with EGF-like and two follistatin-like domains 2b)
- spock3 (SPARC (osteonectin), cwcv and kazal like domains proteoglycan 3)
- spink2.1 (serine peptidase inhibitor, Kazal type 2, tandem duplicate 1)
- spink2.4 (serine peptidase inhibitor, Kazal type 2, tandem duplicate 4)
- a2m1 (alpha-2-macroglobulin 1)
- c3a.1 (complement C3a, tandem duplicate 1)
- a2m2b (alpha-2-macroglobulin 2, member b)
- pttg1 (PTTG1 regulator of sister chromatid separation, securin)
- serpinf2a (serpin peptidase inhibitor, clade F (alpha-2 antiplasmin, pigment epithelium derived factor), member 2a)
- spint2 (serine peptidase inhibitor, Kunitz type, 2)
- a2m3a (alpha-2-macroglobulin 3, member a)
- lxn (latexin)
- col6a4a (collagen, type VI, alpha 4a)
- itih2 (inter-alpha-trypsin inhibitor heavy chain 2)

Identifier: GO:0030414
Parent terms: is a enzyme inhibitor activity; is a peptidase regulator activity
Child terms with annotated genes: endopeptidase inhibitor activity (124)
